SLBP Dependent Processing of Replication-Dependent Histone Pre-mRNAs
Homo sapiens, Harmonizome dataset Reactome Pathways 2024

Link: https://reactome.org/PathwayBrowser/#/R-HSA-77588
Set type: pathway
Association: protein-pathway associations from curated pathways
Measurement: association by literature curation

Genes (11):
SLBP LSM10 NCBP1 LSM11 ZNF473 NCBP2 SNRPE SNRPB SNRPD3 SNRPG SNRPF
